# mesenchymal stem cell proliferation (GO:0097168)

Organism: Homo sapiens
Source: miEAA, GO Annotations indirect mature

microRNAs (1):
- hsa-miR-181b-5p
